GO0009749 response to glucose stimulus
Rattus norvegicus, miEAA, miRWalk GO mature

microRNAs (15):
rno-miR-132-3p rno-miR-1-3p rno-miR-222-3p rno-miR-190a-5p rno-miR-133b-3p rno-miR-21-5p rno-miR-221-3p rno-miR-30c-5p rno-miR-133a-3p rno-miR-383-5p rno-miR-24-3p rno-miR-338-3p rno-miR-494-3p rno-miR-30a-5p rno-miR-124-3p
